# HCFC2

Organism: Homo sapiens
Source: miEAA, NPInter mature

microRNAs (47):
hsa-miR-30b-3p hsa-miR-421 hsa-miR-130a-3p hsa-miR-190a-5p hsa-miR-105-3p hsa-miR-1264 hsa-miR-302f hsa-miR-3153 hsa-miR-323a-3p hsa-miR-577 hsa-miR-9-3p hsa-miR-30a-3p hsa-miR-659-3p hsa-miR-190b-5p hsa-miR-495-3p hsa-miR-30d-3p hsa-miR-802 hsa-miR-5688 hsa-miR-1229-3p hsa-miR-16-1-3p hsa-miR-889-3p hsa-miR-183-3p hsa-miR-485-3p hsa-miR-4295 hsa-miR-19b-1-5p
hsa-miR-30c-1-3p hsa-miR-15b-3p hsa-miR-449b-3p hsa-miR-583 hsa-miR-548k hsa-miR-580-3p hsa-miR-3065-3p hsa-miR-4311 hsa-miR-301a-3p hsa-miR-455-3p hsa-miR-30e-3p hsa-miR-130b-3p hsa-miR-301b-3p hsa-miR-7-2-3p hsa-miR-7-1-3p hsa-miR-2054 hsa-miR-1276 hsa-miR-19a-3p hsa-miR-466 hsa-miR-424-3p hsa-miR-558 hsa-miR-127-3p
